ACTG2
Homo sapiens, Harmonizome dataset Pathway Commons Protein-Protein Interactions

actin, gamma 2, smooth muscle, enteric. Actins are highly conserved proteins that are involved in various types of cell motility and in the maintenance of the cytoskeleton. Three types of actins, alpha, beta and gamma, have been identified in vertebrates. Alpha actins are found in muscle tissues and are a major constituent of the contractile apparatus. The beta and gamma actins co-exist in most cell types as components of the cytoskeleton and as mediators of internal cell motility. This gene encodes actin gamma 2; a smooth muscle actin found in enteric tissues. Alternative splicing results in multiple transcript variants encoding distinct isoforms. Based on similarity to peptide cleavage of related actins, the mature protein of this gene is formed by removal of two N-terminal peptides.[provided by RefSeq, Dec 2010] (NCBI Entrez Gene Database, 72)

Link: http://www.ncbi.nlm.nih.gov/gene/72
Set type: interacting protein
Association: protein-protein associations from low-throughput or high-throughput protein-protein interaction data
Measurement: association by data aggregation

Genes (955):
AARS1, ABCC3, ABCD1, ABHD16A, ABLIM1, ABLIM3, ACADVL, ACER3, ACLY, ACO2, ACOT8, ACTA1, ACTA2, ACTB, ACTBL2, ACTC1, ACTG1, ACTN1, ACTN2, ACTN3, ACTN4, ACTR2, ACTR3, ADK, AFG3L2,
AGPAT5, AGR2, AHCY, AIFM1, AIMP1, ALAD, ALB, ALDH18A1, ALDH1L2, ALDH2, ALDOA, ALYREF, ANP32B, ANXA2, ANXA6, AP1B1, AP2A1, AP2B1, AP2M1, AP2S1, AP3B1, AP3D1, APEH, APRT, ARAF,
ARHGAP21, ARHGAP4, ARHGEF2, ARHGEF6, ARHGEF7, ARPC1A, ARPC1B, ARPC2, ARPC3, ARPC4, ARPC5, ARPC5L, ARR3, ARRB1, ARRB2, ASS1, ATAD1, ATAD3A, ATAD3C, ATG7, ATL3, ATP1A1, ATP1A2, ATP1A3, ATP1A4,
ATP2A1, ATP2A2, ATP2A3, ATP2B1, ATP2B2, ATP2B3, ATP2B4, ATP4A, ATP5F1A, ATP5F1B, ATP6V1A, ATP6V1B2, ATP6V1H, ATXN10, ATXN2L, BABAM2, BAG6, BCLAF1, BOLA2, BUB3, BZW2, C1QBP, CAB39L, CACNA1A, CACNA1B,
CACNA1C, CACNA1D, CACNA1E, CACNA2D2, CACNA2D3, CACNB1, CACNB2, CACNB3, CACNB4, CACNG2, CACNG4, CALM1, CAMK2D, CAND1, CANX, CAP1, CAPN1, CAPN2, CAPN5, CAPZA1, CAPZA2, CAPZB, CARD9, CARS1, CASP8,
CAT, CATSPER1, CATSPER2, CATSPER3, CATSPER4, CATSPERB, CATSPERD, CATSPERG, CBL, CBLB, CBR1, CCM2L, CCT2, CCT3, CCT5, CCT6A, CCT7, CCT8, CD59, CDC37, CDH1, CDK13, CDK3, CDK7, CFL1,
CFL2, CHI3L1, CHUK, CKAP4, CKB, CLGN, CLIC1, CLIC2, CLNS1A, CLTA, CLTB, CLTC, CNGA1, CNGB1, CNOT10, CNOT11, CNOT3, COLGALT1, COPA, COPB1, COPB2, COPE, COPG1, COPG2, COPRS,
CORO1B, CORO1C, CORO7, CPNE1, CPSF1, CPSF6, CPT1A, CSDE1, CSE1L, CSNK1A1L, CSNK2A1, CSNK2A2, CSNK2B, CSTF3, CTBP1, CTBP2, CTNNA1, CTNNB1, CTNND1, CTNND2, CTPS1, CTPS2, CTSB, CTTN, CUL4A,
CUL4B, CUTA, CYFIP1, CYFIP2, CYRIA, CYRIB, DAPK3, DARS1, DBN1, DCD, DCTN2, DDB1, DDOST, DDX1, DDX21, DDX28, DDX39B, DDX3X, DDX47, DDX5, DDX6, DES, DGKE, DGKZ, DHCR24,
DHCR7, DHX15, DHX30, DHX9, DKC1, DLD, DLST, DNAJA1, DNAJA2, DNAJC9, DNM1, DNM1L, DNM2, DNM3, DOCK8, DPYSL2, DST, DUT, DYNC1H1, DYNC1I2, DYNC1LI2, DYNC2H1, DYNLL1, EEF1A1, EEF1A1P5,
EEF1A2, EEF1D, EEF1G, EEF2, EFTUD2, EGFR, EIF2A, EIF2AK4, EIF3B, EIF3D, EIF3F, EIF3H, EIF4A1, EIF4A2, EIF4A3, EIF4B, EIF4G1, EIF4G3, ELAVL1, ELMO2, ELP6, EMD, ENAH, ENO1, ENY2,
EPPK1, ERBB2, ERBB3, ERBB4, ERGIC3, ERH, ERLIN1, ERLIN2, ESYT1, ESYT2, EXOC3, EXOC5, FAF2, FAR1, FASN, FAU, FBL, FBXO32, FCGBP, FDFT1, FER, FKBP1B, FKBP8, FLII, FLNA,
FLNB, FLNC, FSCN1, FUS, FYN, G3BP2, GABARAP, GALK1, GAPDH, GARS1, GART, GDI2, GFPT1, GFPT2, GMFB, GMPS, GNA12, GNA13, GNAI2, GNAI3, GNAL, GNAO1, GNAS, GNAT3, GRB2,
GRK2, GRK3, GRPEL1, GRWD1, GSN, GSTM1, GSTM3, GSTP1, H1-1, H1-10, H2AC12, H2AC13, H2AC14, H2AC19, H2AC20, H2AC21, H2AC25, H2AC4, H2AC6, H2AC7, H2AJ, H2BC11, H2BC12, H2BC12L, H2BC13,
H2BC14, H2BC15, H2BC17, H2BC18, H2BC21, H2BC26, H2BC3, H2BC5, H2BC7, H2BC9, H3-3A, H3-4, H3-5, H3C15, H3C2, H4C6, HADHA, HADHB, HARS1, HAT1, HDAC2, HEATR3, HNRNPA0, HNRNPA1, HNRNPA2B1,
HNRNPA3, HNRNPAB, HNRNPC, HNRNPD, HNRNPDL, HNRNPF, HNRNPH1, HNRNPH2, HNRNPH3, HNRNPK, HNRNPL, HNRNPM, HNRNPR, HNRNPU, HNRNPUL1, HSD17B3, HSP90AA1, HSP90AA2P, HSP90AA4P, HSP90AB1, HSP90AB2P, HSP90AB4P, HSP90B1, HSPA1B, HSPA1L,
HSPA5, HSPA8, HSPA9, HSPB1, HSPD1, HTATSF1, HTR3A, HTR3B, HTR3C, HTR3D, HTRA1, HTT, IARS1, IDH1, IDH2, IGF2BP1, IGKC, IKBIP, IKBKB, IKBKG, IL20RA, ILF2, ILF3, ILKAP, IMMT,
IMPDH2, IPO5, IPO7, IPO8, IPO9, IQGAP1, IRS4, ITGB2, ITPR1, ITPR2, ITPR3, KARS1, KAT5, KCNAB1, KCNMA1, KCTD12, KEAP1, KHSRP, KIF5A, KIF5B, KIF5C, KLC1, KPNB1, KRT1, KRT10,
KRT17, KRT18, KRT7, KRT8, KRT9, KTN1, LANCL1, LARS1, LBR, LCP1, LDHA, LDHB, LEO1, LGALS3BP, LGALS4, LIMA1, LMAN2, LMNA, LMO7, LPCAT1, LPCAT2, LRPPRC, LRRC8C, LRRFIP2, LRRK2,
LUC7L2, LUZP1, M6PR, MAP1B, MAP2K6, MAPK1, MARS1, MATR3, MCCC1, MCCC2, MCM2, MCM3, MCM4, MCM6, MCOLN1, MCOLN2, MCOLN3, MLH1, MOB1A, MOGS, MOV10, MPRIP, MSH2, MTA2, MUC2,
MYBBP1A, MYH1, MYH10, MYH11, MYH13, MYH14, MYH2, MYH3, MYH4, MYH6, MYH7, MYH7B, MYH8, MYH9, MYL12A, MYL6, MYO18A, MYO1A, MYO1B, MYO1C, MYO1E, MYO1F, MYO3A, MYO3B, MYO6,
MYO9A, NAA10, NAP1L1, NCAPG, NCF4, NCKAP1L, NCSTN, NDFIP2, NDRG1, NDUFS1, NDUFS8, NEFH, NEK9, NEXN, NIBAN1, NIPSNAP1, NIPSNAP2, NKTR, NOLC1, NOMO1, NONO, NOP10, NOP56, NPM1, NRDC,
NSF, NT5C3B, NUCLEOLIN, OGDH, OGDHL, OLA1, OPLAH, OPTN, ORAI1, OTULINL, P2RX1, P4HB, PABPC1, PABPC3, PABPC4, PABPN1, PAICS, PAK1, PAK2, PAK3, PAK4, PAK5, PAK6, PARP12, PARVA,
PAWR, PCBP1, PCBP2, PCCA, PCCB, PCID2, PCMT1, PDCD6, PDCD6IP, PDHA1, PDHB, PDIA6, PDLIM7, PFKFB3, PFKL, PFKP, PHB2, PHGDH, PIK3CA, PIK3R2, PIPOX, PKM, PLAA, PLEC, PLIN3,
PLOD1, PLPP2, PLS1, PLS3, PMS2, POLD1, POLR1A, POLR1B, POLR1F, POLR2E, POTEE, POTEF, POTEI, POTEJ, POTEKP, PPA2, PPIA, PPM1A, PPM1B, PPP1CA, PPP1CB, PPP1CC, PPP1R12A, PPP1R9B, PPP2CB,
PPP2R1A, PPP2R2A, PPP3CA, PPP6R3, PPT1, PRDX1, PRKACA, PRKACB, PRKAG1, PRKCD, PRKCSH, PRKDC, PRMT1, PRMT5, PRR4, PSMC3, PSMC4, PSMC5, PSMC6, PSMD1, PSMD11, PSMD12, PSMD13, PSMD14, PSMD2,
PSMD3, PSMD6, PSMD7, PTBP1, PTGDS, PTK2B, PTP4A2, PTPN1, PTPN11, PTPRH, QARS, RAB10, RAB11FIP5, RAB8A, RAC1, RAC2, RACGAP1, RAD23B, RAI14, RANGAP1, RAPGEFL1, RARS1, RBBP4, RBBP7, RBM10,
RBMX, RCC2, RHOG, RHOJ, RHOQ, RNH1, RNPEP, RPL10, RPL10A, RPL11, RPL12, RPL13A, RPL13AP3, RPL14, RPL15, RPL17, RPL18, RPL18A, RPL19, RPL21, RPL22, RPL23, RPL23A, RPL24, RPL26,
RPL26L1, RPL27, RPL27A, RPL28, RPL3, RPL30, RPL31, RPL32, RPL34, RPL35, RPL35A, RPL36, RPL36A, RPL36AL, RPL37A, RPL4, RPL5, RPL6, RPL7, RPL7A, RPL8, RPLP0, RPLP1, RPLP2, RPN2,
RPS10, RPS11, RPS12, RPS13, RPS14, RPS15A, RPS16, RPS17, RPS18, RPS19, RPS2, RPS20, RPS23, RPS24, RPS25, RPS26, RPS27, RPS27L, RPS28, RPS3, RPS3A, RPS4X, RPS5, RPS6, RPS6KA1,
RPS6KA2, RPS6KA3, RPS7, RPS8, RPS9, RPSA, RRBP1, RRM1, RTRAF, RUVBL1, RUVBL2, RYR1, RYR2, RYR3, S100A6, SAFB2, SAG, SART3, SCAMP3, SCCPDH, SCFD2, SCIN, SCYL1, SCYL2, SDC3,
SDHA, SEC23B, SEC61A1, SEC63, SELENBP1, SERBP1, SERPINB8, SERPINF1, SERPINH1, SET, SF3A1, SF3B1, SF3B2, SF3B3, SFPQ, SFXN3, SH3BP1, SHBG, SHC1, SHMT2, SLC1A5, SLC25A12, SLC25A13, SLC25A23, SLC25A24,
SLC25A3, SLC25A31, SLC25A4, SLC25A5, SLC25A6, SLC3A2, SLC7A5, SMARCA5, SMARCB1, SMU1, SNRPD1, SNRPD2, SOS1, SPECC1, SPECC1L, SPIN1, SPIN3, SPINDOC, SPTAN1, SPTBN1, SQOR, SQSTM1, SRC, SRI, SRP14,
SRP9, SRPRA, SRRM2, SRSF10, SRSF4, SRSF5, SRSF6, SSBP1, STAP2, STAT3, STAU1, STIM1, STK38, STXBP2, SUN2, SURF4, SVIL, SYNCRIP, SYNPO, TAB1, TAGLN, TAOK2, TARS1, TCOF1, TECR,
TFAP2A, TGM2, THRAP3, TIMM50, TMOD3, TMPO, TMSB4X, TNPO1, TNPO2, TPCN1, TPCN2, TPM1, TPM2, TPP1, TPRG1L, TRAP1, TRDN, TRIM23, TRIM28, TRIP13, TRPA1, TRPC1, TRPC3, TRPC4, TRPC4AP,
TRPC5, TRPC6, TRPC7, TRPM1, TRPM2, TRPM3, TRPM6, TRPM7, TRPM8, TRPV1, TRPV2, TRPV3, TRPV4, TRPV5, TRPV6, TUBA1A, TUBA1B, TUBA1C, TUBA3C, TUBA4A, TUBA8, TUBAL3, TUBB, TUBB1, TUBB2A,
TUBB3, TUBB4A, TUBB4B, TUBB8, TUFM, TXN2, UACA, UBA1, UBA52, UBA7, UBB, UBC, UBE3C, UBL4A, UBR5, UGDH, UQCRC2, USP15, USP54, VAMP8, VARS1, VASP, VAV2, VAV3, VCP,
VDAC2, VIM, VPS35, VPS51, VPS72, WASHC5, WASL, WDR1, WDR26, WDR6, WDR77, XPO1, XPO4, XPO7, XPOT, XRCC4, XRCC5, XRCC6, YBX1, YBX3, YWHAB, YWHAE, YWHAG, YWHAH, YWHAQ,
YWHAZ, ZER1, ZMPSTE24, ZRANB2, ZWILCH
